Organism: Caenorhabditis elegans
Source: Gene Ontology annotations
Aspect: biological process
Evidence codes: IMP mutant phenotype

Genes annotated directly (1):
- kpc-1 (Furin-like protease kpc-1): involved in, IMP PMID:26974341

GO term: positive regulation of dendrite development
Any process that activates or increases the frequency, rate or extent of dendrite development.
Identifier: GO:1900006
Parent terms: is a positive regulation of neuron projection development; is a regulation of dendrite development; is a positive regulation of developmental process
Regulates: positively regulates dendrite development
